GO term: heart valve morphogenesis
Species: Rattus norvegicus
Database: Gene Ontology annotations
Description: The process in which the structure of a heart valve is generated and organized.
Identifier: GO:0003179
Parent terms: is a anatomical structure morphogenesis; part of heart valve development
Child terms with annotated genes: aortic valve morphogenesis (33); atrioventricular valve morphogenesis (28); coronary sinus valve morphogenesis (1); pulmonary valve morphogenesis (20); sinoatrial valve morphogenesis (1); heart valve formation (16)
Aspect: biological process
Evidence codes: IEA electronic annotation; ISO sequence orthology; ISS sequence or structural similarity

Genes annotated directly (5):
- Scx (scleraxis bHLH transcription factor): involved in, ISO
- Sox9 (SRY-box transcription factor 9): acts upstream of or within, ISO | involved in, ISS
- Tbx20 (T-box transcription factor 20): involved in, IEA
- Tgfb1 (transforming growth factor, beta 1): involved in, IEA; ISO
- Tgfb2 (transforming growth factor, beta 2): acts upstream of or within, ISO | involved in, ISO

Genes annotated directly: acts upstream of or within, ISO (4):
Fam114a1, Mtor, Nfatc1, Fgfrl1

Further genes annotated to more specific terms (50):
Tbx5 Rhoa Dll4 Naglu Rock1 Nos3 Emilin1 Smad2 Cdh11 Gata4 Mef2c Gja5 Rock2 Stra6 Robo2 Eln Notch1 Rb1 Twist1 Smad6 Zfpm2 Gata5 Tgfbr2 Mdm4 Axin2
Smad4 Zfpm1 Bmp2 Mdm2 Tie1 Gata3 Bmpr2 Slit3 Hey1 Acvr1 Heyl Olfm1 Efna1 Adamts5 Jag1 Robo1 Adamts19 Hey2 Dchs1 Notch2 Bmpr1a Slit2 Ccn1 Bmp4 Sox4
